csn-2
Caenorhabditis elegans, WormEnrichr library PPI Hubs BioGRID 2018

Set type: interaction partners of the named gene

Genes (9):
atn-1 chc-1 cif-1 csn-1 csn-2 csn-3 csn-4 csn-5 csn-6
